Organism: Homo sapiens
Source: ChEA3 tissue library, breast
Content: genes co-expressed with the factor in samples of this tissue

Co-expressed genes (300):
PJA2, BNIP2, MATR3, LTN1, SMARCAD1, POLR2M, CUL5, ATF2, HIPK3, EPS15, FCHO2, ACAP2, SMAD5, LYSMD3, MIER3, SKIC3, MANEA, SEPTIN2, APPL1, ZNF322, LRRC40, TBC1D23, HNRNPR, DCUN1D4, PKN2,
MIB1, CGGBP1, PIKFYVE, ARB2A, DENND4C, MARCHF7, RLIM, CCSAP, PRKAA1, TASOR, AQR, WDR48, TENT2, ZMYM4, STAG1, OBI1, TMEM167A, DNAJB14, SMARCA5, FAM199X, STRN, SACM1L, OSBPL8, CREB1, RAP2A,
WDFY1, OPA1, ZBTB33, FAM76B, SF3B1, NEK7, SLC25A46, SCYL2, CD2AP, ETAA1, ICE1, FHIP2A, CLCN3, FOXN2, MTPN, TBCEL, QKI, UHMK1, DNAJC13, DDX3X, RECQL, UBXN2B, SERINC1, PDIK1L, TRAPPC8,
MOB1A, TXNDC16, CEP120, SETX, FAM8A1, ZNF24, SP3, CHM, CTDSPL2, STAM2, IPO11, ZBTB41, RC3H2, GNPDA2, FNDC3A, DMXL1, ZNF189, MAP3K7, RBM27, PDS5A, BLTP3B, PGGT1B, MORC3, ZNF25, RNF13,
FPGT, HS2ST1, ERBIN, WASHC4, ANO6, ZBTB44, TRAPPC11, C5orf24, G3BP2, TRAM1, USP12, CHIC1, FUBP1, API5, TRIP12, RIMOC1, DESI2, ZFX, RNF138, WAPL, ZBTB1, TMED7, VAMP7, ZNF146, PPP1CB,
FBXL3, ZNF770, ZNF449, PPM1A, AHCTF1, BBS10, FGFR1OP2, EXOC1, AASDHPPT, LYPLA1, YTHDF3, DPP8, MKLN1, ZNF510, ZBTB6, PIK3CA, TCF12, DCUN1D1, ADAM10, PIK3C2A, USP25, PCNP, DCK, CDC42, ACTR2,
SPAST, CUL4B, NUDT21, SRP9, FBXO38, SEPTIN7, POT1, TWSG1, MIER1, TCEA1, SUCLA2, ARL5B, ANKRD13C, LANCL1, XPO1, NXT2, PIK3R4, BCLAF1, GTF2A1, UBE2J1, CHUK, PIBF1, RANBP6, EFCAB7, ST13,
RB1, WRN, LZIC, TRUB1, SCP2, CARNMT1, TBL1XR1, AP5M1, PANK3, MAPK1, BPNT2, YTHDC2, ATE1, ZFP91, C2CD5, ZNF260, ZMPSTE24, RANBP2, NEDD1, PHF3, ATP11B, ETNK1, VPS41, LIG4, COPS2,
PRKAR1A, ZNF644, JAK2, TDP2, EFR3A, ZBTB14, ZC3H11A, TAF9B, LMBRD1, FNIP1, CMPK1, BIVM-ERCC5, C3orf38, TNPO1, NCKAP1, PHF6, SHLD2, SNX4, G3BP1, EDEM3, APC, LPGAT1, GNAQ, ARL5A, SLC71A1,
PHTF2, USP9X, NSFP1, RNF6, TOPBP1, NIN, CRYBG3, IPO8, SPIN1, WDR44, VCPIP1, EFCAB14, GDI2, ATP6V1A, AC005357.1, CNOT8, MAP4K5, MTNAP1, OSBPL11, EIF2S3, RAB8B, OXR1, MTMR6, FBXW11, FBXO28,
ZMYM1, RHOT1, CCNG1, LARP4, MOB1B, NUP133, IPO7, LRPPRC, CFAP97, VWA8, IPMK, PPM1B, ZNF227, PUM2, DHX9, NUP153, MTMR2, SPCS3, MBNL2, YES1, PARG, AZI2, TMED5, RAD17, ACTR3,
PTAR1, HEATR5B, PPP4R2, SCAMP1, MINDY3, STT3B, TM9SF3, PICALM, KPNA3, SNX13, LCA5, CANX, ZBTB21, APAF1, RALGPS2, SGMS1, ZNF654, ZNF184, TWF1, CAPZA1, HNRNPH2, MCU, GPBP1, ZNF436, ELMOD2

Transcription factor: GABPA (GA binding protein transcription factor subunit alpha)
